Organism: Xenopus tropicalis
Source: Alliance of Genome Resources disease annotations
Evidence codes: IEA electronic annotation

Associated genes (1):
- apob (apolipoprotein B): implicated via orthology, IEA based on APOB (Hsa)

Disease: familial hypobetalipoproteinemia 1
A hypobetalipoproteinemia that has material basis in mutation in the APOB gene on chromosome 2p24.
Identifier: DOID:0111062
Synonyms: Abetalipoproteinemia, Normotriglyceridemic, Steinbert Type; Acanthocytosis with Hypobetalipoproteinemia; Apolipoprotein B Deficiencies; Apolipoprotein B Deficiency; Apolipoprotein B Deficiency Disease; Familial Hypobetalipoproteinemia, Apolipoprotein B
Parent terms: is a hypobetalipoproteinemia
